ovarian follicle stage II
Danio rerio, ZFIN single-gene phenotypes, by affected structure or process

Stage II follicles (140-340 microns) contain a stage 2 oocyte.

Identifier: ZFA:0001265
Synonyms: ovarian follicle stage 2; ovarian follicles stage II
Parent terms: is a ovarian follicle
Child terms with annotated genes: oocyte stage II (9)
Aspect: zebrafish anatomy

Genes whose perturbation gives this phenotype (8):
- amh (anti-Mullerian hormone): (decreased amount) amh<b1375/b1375> (AB) ZDB-PUB-190811-4; (increased amount) amh<b1375/b1375> (AB) ZDB-PUB-190811-4; (increased amount) amh<uc28/uc28> (AB) ZDB-PUB-190811-4
- fshr (follicle stimulating hormone receptor): (absent) fshr<zf687/zf687> ZDB-PUB-151010-1; (absent) fshr<umo3/umo3> ZDB-PUB-150521-1
- gdf9 (growth differentiation factor 9): (absent) gdf9<umo18/umo18> ZDB-PUB-221216-26
- gsdf (gonadal somatic cell derived factor): (increased amount) gsdf<b1279/b1279> (AB) ZDB-PUB-190811-4
- inha (inhibin subunit alpha): (increased amount) inha<umo19/umo19> (AB) ZDB-PUB-201015-9
- pgrmc1 (progesterone receptor membrane component 1): (decreased amount) pgrmc1<ecu4/ecu4> ZDB-PUB-181016-9
- pgrmc2 (progesterone receptor membrane component 2): (decreased amount) pgrmc2<ecu10/ecu10> ZDB-PUB-190714-8
- wwtr1 (WW domain containing transcription regulator 1): (lacks all parts of type micropylar cell) wwtr1<fu55/fu55> ZDB-PUB-181018-2

Further genes annotated to more specific terms (7):
- buc (bucky ball)
- ddx5 (DEAD-box helicase 5)
- epg5 (ectopic P-granules 5 autophagy tethering factor)
- grip2a (glutamate receptor interacting protein 2a)
- macf1a (microtubule actin crosslinking factor 1a)
- npm2a (nucleophosmin/nucleoplasmin, 2a)
- npm2b (nucleophosmin/nucleoplasmin, 2b)
